Organism: Canis lupus familiaris
Source: Gene Ontology annotations
Aspect: molecular function
Evidence codes: IBA biological aspect of ancestor; IEA electronic annotation

Genes annotated directly (2):
- TSSC4 (tumor suppressing subtransferable candidate 4): enables, IBA; IEA
- WDR44 (WD repeat domain 44): enables, IBA; IEA

Genes annotated directly: enables, IEA (7):
- CD69 (CD69 molecule)
- ERFE (erythroferrone)
- GOPC (golgi associated PDZ and coiled-coil motif containing)
- NFKBIA (NFKB inhibitor alpha)
- NOSIP (nitric oxide synthase interacting protein)
- PRDX4 (peroxiredoxin 4)
- TTR (transthyretin)

Further genes annotated to more specific terms (53):
TMSB10, TNFRSF6B, SLC39A4, SNCA, ACKR5, CLU, ZNFX1, CASTOR1, FRMD6, SRI, GABARAP, MGRN1, A0A8I3S4J1, SMO, DDX56, SESN2, SEC14L1, A0A8I3SBS7, STAT3, NFKBIE, NBL1, SPI1, CASQ1, YWHAG, TMC8,
LRRC15, INHBA, GREM1, DAND5, HRC, CTLA4, NAGLU, MDFI, HSPA5, KIFBP, A0A8I3PHH1, STK11IP, CASQ2, NPR3, LCN2, SUFU, SMAD6, A0A8I3NPV8, BRAP, NCK1, TTC36, PLIN1, FRMD1, INHA, TARBP2,
CER1, DZIP1, ADARB2

GO term: molecular sequestering activity
Binding to a specific molecule to prevent it from interacting with other partners or to inhibit its localization to the area of the cell or complex where it is active.
Identifier: GO:0140313
Parent terms: is a molecular_function
Child terms with annotated genes: protein sequestering activity (42); receptor decoy activity (4); metal ion sequestering activity (6); RNA sequestering activity (2)
